myoclonic-atonic epilepsy
Rattus norvegicus, Rat Genome Database disease ontology annotations

An generalized epilepsy characterized by onset of multiple seizure types in the first few years of life and associated with poor prognosis. Affected individuals have cognitive regression and intellectual disability and that has material basis in heterozygous mutation in the SLC6A1 gene on chromosome 3p25.

Identifier: DOID:0060475
Synonyms: childhood onset epileptic encephalopathy; early life seizures; early onset epileptic encephalopathy; EEOC; ELS; EPILEPSY WITH MYOCLONIC ATONIC SEIZURES
Parent terms: is a autosomal dominant disease; is a visual epilepsy; is a Myoclonic Epilepsies; is a Idiopathic Generalized Epilepsy
Evidence codes: IEP expression pattern; ISO sequence orthology

Genes annotated directly (15):
- Gria3 (glutamate ionotropic receptor AMPA type subunit 3): ISO from ClinVar PMID:25741868
- Scn2a (sodium voltage-gated channel alpha subunit 2): ISO from ClinVar PMID:18414213
- Chd2 (chromodomain helicase DNA binding protein 2): ISO from ClinVar PMID:15988005; ISO from ClinVar PMID:16199547
- Scn1b (sodium voltage-gated channel beta subunit 1): ISO from ClinVar PMID:18464934
- Cacna1a (calcium voltage-gated channel subunit alpha1 A): ISO from ClinVar PMID:25735478
- Fmr1 (fragile X messenger ribonucleoprotein 1): IEP PMID:23831253
- Limk1 (LIM domain kinase 1): ISO from ClinVar
- Scn8a (sodium voltage-gated channel alpha subunit 8): ISO from ClinVar PMID:25741868
- Tbc1d24 (TBC1 domain family, member 24): ISO PMID:23526554
- Dnm1 (dynamin 1): ISO PMID:27363778
- Atp1a3 (ATPase Na+/K+ transporting subunit alpha 3): ISO from ClinVar PMID:25741868
- Srgap2 (SLIT-ROBO Rho GTPase activating protein 2): ISO from ClinVar PMID:25741868
- Rbfox1 (RNA binding fox-1 homolog 1): ISO from ClinVar PMID:25741868
- Iqsec2 (IQ motif and Sec7 domain ArfGEF 2): ISO from ClinVar PMID:25741868
- Slc6a1 (solute carrier family 6 member 1): ISO from OMIM; ISO from ClinVar PMID:14744863; ISO from ClinVar PMID:16199547; 1 more
